Asperger Syndrome
Homo sapiens, DisGeNET, all sources

UMLS: C0236792
Class: Mental or Behavioral Dysfunction

Score 0.3 or more (3):
DISC1, SLC6A4, VIP

Score below 0.1, mostly text-mined (14):
ARSD BDNF CTSL GABRB3 MECP2 MTHFR NOS1 NOS2 OXTR TSNAX NRXN1 DISC2 NLN SHANK3
